Aortic dissection
Homo sapiens, Human Phenotype Ontology gene annotations

Aortic dissection refers to a tear in the intimal layer of the aorta causing a separation between the intima and the medial layers of the aorta.

Identifier: HP:0002647
Synonyms: Tear in inner wall of large artery that carries blood away from heart
Parent terms: is a Abnormal aortic morphology
Child terms with annotated genes: Ascending aortic dissection (27); Descending aortic dissection (22)

Genes with this phenotype in their diseases (35):
- TGFBR3 (transforming growth factor beta receptor 3): Familial cerebral saccular aneurysm (ORPHA:231160, occasional)
- HLA-DRB1 (major histocompatibility complex, class II, DR beta 1): Giant cell arteritis (ORPHA:397, occasional)
- TGFB3 (transforming growth factor beta 3): Loeys-Dietz syndrome (ORPHA:60030, very frequent); Familial thoracic aortic aneurysm and aortic dissection (ORPHA:91387, occasional)
- HEY2 (hes related family bHLH transcription factor with YRPW motif 2): Familial thoracic aortic aneurysm and aortic dissection (ORPHA:91387, occasional)
- MYLK (myosin light chain kinase): Familial thoracic aortic aneurysm and aortic dissection (ORPHA:91387, occasional)
- ACTA2 (actin alpha 2, smooth muscle): Familial thoracic aortic aneurysm and aortic dissection (ORPHA:91387, occasional)
- TGFBR2 (transforming growth factor beta receptor 2): Loeys-Dietz syndrome (ORPHA:60030, very frequent); Familial thoracic aortic aneurysm and aortic dissection (ORPHA:91387, occasional)
- THSD4 (thrombospondin type 1 domain containing 4): Familial thoracic aortic aneurysm and aortic dissection (ORPHA:91387, occasional)
- PRKG1 (protein kinase cGMP-dependent 1): Familial thoracic aortic aneurysm and aortic dissection (ORPHA:91387, occasional)
- ENPP1 (ectonucleotide pyrophosphatase/phosphodiesterase 1): Generalized arterial calcification of infancy (ORPHA:51608, very rare)
- IPO8 (importin 8): Loeys-Dietz syndrome (ORPHA:60030, very frequent)
- THSD1 (thrombospondin type 1 domain containing 1): Familial cerebral saccular aneurysm (ORPHA:231160, occasional)
- SLC2A10 (solute carrier family 2 member 10): Arterial tortuosity syndrome (ORPHA:3342, frequent)
- TGFBR1 (transforming growth factor beta receptor 1): Loeys-Dietz syndrome (ORPHA:60030, very frequent); Familial thoracic aortic aneurysm and aortic dissection (ORPHA:91387, occasional)
- TGFB2 (transforming growth factor beta 2): Loeys-Dietz syndrome (ORPHA:60030, very frequent); Loeys-Dietz syndrome 4 (OMIM:614816, 9/60); Familial thoracic aortic aneurysm and aortic dissection (ORPHA:91387, occasional)
- SMAD4 (SMAD family member 4): Familial thoracic aortic aneurysm and aortic dissection (ORPHA:91387, occasional)
- SMAD2 (SMAD family member 2): Loeys-Dietz syndrome (ORPHA:60030, very frequent); Familial thoracic aortic aneurysm and aortic dissection (ORPHA:91387, occasional)
- MAT2A (methionine adenosyltransferase 2A): Familial thoracic aortic aneurysm and aortic dissection (ORPHA:91387, occasional)
- ABCC6 (ATP binding cassette subfamily C member 6): Generalized arterial calcification of infancy (ORPHA:51608, very rare)
- FBN1 (fibrillin 1): Marfan syndrome (OMIM:154700, 1/58); Familial thoracic aortic aneurysm and aortic dissection (ORPHA:91387, occasional)
- LOX (lysyl oxidase): Familial thoracic aortic aneurysm and aortic dissection (ORPHA:91387, occasional)
- COL3A1 (collagen type III alpha 1 chain): polymicrogyria with or without vascular-type Ehlers-Danlos syndrome (OMIM:618343); Vascular Ehlers-Danlos syndrome (ORPHA:286, occasional); Familial cerebral saccular aneurysm (ORPHA:231160, occasional)
- P4HA2 (prolyl 4-hydroxylase subunit alpha 2): Giant cell arteritis (ORPHA:397, occasional)
- EFEMP2 (EGF-like fibulin extracellular matrix protein 2): Familial thoracic aortic aneurysm and aortic dissection (ORPHA:91387, occasional)
- PTPN22 (protein tyrosine phosphatase non-receptor type 22): Giant cell arteritis (ORPHA:397, occasional)
- BGN (biglycan): Meester-Loeys syndrome (OMIM:300989, 3/14)
- PLOD1 (procollagen-lysine,2-oxoglutarate 5-dioxygenase 1): Kyphoscoliotic Ehlers-Danlos syndrome due to lysyl hydroxylase 1 deficiency (ORPHA:1900, occasional)
- HLA-B (major histocompatibility complex, class I, B): Giant cell arteritis (ORPHA:397, occasional)
- FOXE3 (forkhead box E3): Familial thoracic aortic aneurysm and aortic dissection (ORPHA:91387, occasional)
- ANGPTL6 (angiopoietin like 6): Familial cerebral saccular aneurysm (ORPHA:231160, occasional)
- MYH11 (myosin heavy chain 11): aortic aneurysm, familial thoracic 4 (OMIM:132900, 1/1); Familial aortic dissection (ORPHA:229, occasional); Familial thoracic aortic aneurysm and aortic dissection (ORPHA:91387, occasional)
- ENG (endoglin): Familial cerebral saccular aneurysm (ORPHA:231160, occasional)
- SMAD3 (SMAD family member 3): Aneurysm-osteoarthritis syndrome (ORPHA:284984, frequent); aneurysm-osteoarthritis syndrome (OMIM:613795, 12/32); Loeys-Dietz syndrome (ORPHA:60030, very frequent); 1 more
- ELN (elastin): Familial thoracic aortic aneurysm and aortic dissection (ORPHA:91387, occasional)
- MFAP5 (microfibril associated protein 5): Familial thoracic aortic aneurysm and aortic dissection (ORPHA:91387, occasional)

Further genes annotated to more specific terms (6):
- EMILIN1 (elastin microfibril interfacer 1)
- GATA5 (GATA binding protein 5)
- NKX2-5 (NK2 homeobox 5)
- NOTCH1 (notch receptor 1)
- ROBO4 (roundabout guidance receptor 4)
- SMAD6 (SMAD family member 6)
